MP_DECREASED_CIRCULATING_ALANINE_TRANSAMINASE_LEVEL
Mus musculus, MSigDB 2026.2.Mm, Mammalian Phenotype Ontology

decreased concentration in the blood of the enzyme which transfers amino groups from l-alanine to 2 ketoglutarate, or the reverse (from l-glutamate to pyruvate); serum concentration is increased in viral hepatitis and myocardial infarction

Exact source: MP:0002942

Members (85):
Abhd17c, Agpat3, Agtr2, Amfr, Ano3, Asl, Atp5if1, Baz2b, C3, Camk1, Casp8, Ccr2, Chd7, Chdh, Cnpy2, Cog2, Dbn1, Dusp1, Eif4e3, Esco1, Fasl, Fbrs, Fbxo42, Fcmr, Fkbp9,
Foxn1, Fto, Ftsj1, G0s2, Ide, Kazn, Kctd9, Kif21b, Kmt5b, Ldha, Lhfpl4, Lrig1, Ltbp1, Lyplal1, Macroh2a1, Mcm10, Mocos, Ms4a7, Msmp, Mtarc1, Mtfmt, Mthfd2, Myd88, Nf1, Nmi,
Nos1ap, Nos2, Nr2c2, Nudt16l1, Pde10a, Pex3, Phactr1, Pik3cg, Prf1, Prss3b, Ptpn11, Rasal3, Rhbg, S100a16, Sar1b, Setd1a, Sik3, Slc25a21, Snx5, Sptbn1, St18, Syngr2, Tbc1d10a, Tlr2, Tlr4,
Tmem176a, Tmprss15, Tnfrsf1a, Trim27, Trmt10a, Ufl1, Usp12, Zfp532, Zkscan14, Zmynd12
